Organism: Homo sapiens
Source: Harmonizome dataset HMDB Metabolites of Enzymes
Set type: metabolite
Association: protein-metabolite associations by manual literature curation
Measurement: association by literature curation

Genes (34):
- CPT1A (carnitine palmitoyltransferase 1A)
- MGLL (monoglyceride lipase)
- PNLIPRP1 (pancreatic lipase related protein 1)
- LIPF (lipase F, gastric type)
- DGAT2 (diacylglycerol O-acyltransferase 2)
- PNPLA4 (patatin like domain 4, phospholipase and triacylglycerol lipase)
- CPT2 (carnitine palmitoyltransferase 2)
- CPT1B (carnitine palmitoyltransferase 1B)
- CES1 (carboxylesterase 1)
- DGAT1 (diacylglycerol O-acyltransferase 1)
- APOA4 (apolipoprotein A4)
- MOGAT2 (monoacylglycerol O-acyltransferase 2)
- APOA5 (apolipoprotein A5)
- MTTP (microsomal triglyceride transfer protein)
- LIPE (lipase E, hormone sensitive type)
- P4HB (prolyl 4-hydroxylase subunit beta)
- PLB1 (phospholipase B1)
- PNLIPRP2 (pancreatic lipase related protein 2 (gene/pseudogene))
- APOB (apolipoprotein B)
- LIPG (lipase G, endothelial type)
- LIPC (lipase C, hepatic type)
- CD36 (CD36 molecule (CD36 blood group))
- CETP (cholesteryl ester transfer protein)
- APOE (apolipoprotein E)
- SLC27A1 (solute carrier family 27 member 1)
- LIPA (lipase A, lysosomal acid type)
- MOGAT3 (monoacylglycerol O-acyltransferase 3)
- MOGAT1 (monoacylglycerol O-acyltransferase 1)
- APOA1 (apolipoprotein A1)
- APOC3 (apolipoprotein C3)
- CEL (carboxyl ester lipase)
- PNPLA3 (patatin like domain 3, 1-acylglycerol-3-phosphate O-acyltransferase)
- LPL (lipoprotein lipase)
- PNLIP (pancreatic lipase)

Set: TG(24:1(15Z)/18:3(9Z,12Z,15Z)/20:4(8Z,11Z,14Z,17Z))
Link: http://www.hmdb.ca/metabolites/HMDB52296
